Organism: Homo sapiens
Source: DSigDB
Evidence: text mining of abstracts

Genes named with it (75):
- AGO4 (argonaute RISC component 4): PMID 20410883, 20410883, 23561294, 23561294, 22846193
- AKR1B1 (aldo-keto reductase family 1 member B): PMID 22322598, 21410621, 25078280, 25078280, 22429282, 24820830
- APEX1 (apurinic/apyrimidinic endodeoxyribonuclease 1): PMID 22989888, 22989888, 23246782, 23954288, 23954288, 24023064
- APOBEC1 (apolipoprotein B mRNA editing enzyme catalytic subunit 1): PMID 20836050, 22954220, 23942124, 21441098, 23880211, 20129670
- APOBEC3B (apolipoprotein B mRNA editing enzyme catalytic subunit 3B): PMID 25025377, 20800313, 21925312, 22004246, 23414316, 21762814
- APOBEC3G (apolipoprotein B mRNA editing enzyme catalytic subunit 3G): PMID 20338830, 23837947, 23576497, 22426127, 23938202, 22807680
- APRT (adenine phosphoribosyltransferase): PMID 24986359, 24205218, 24158390, 23691106, 21545095, 22391329
- ATP1B1 (ATPase Na+/K+ transporting subunit beta 1): PMID 21464619, 23541038, 20509894, 19906647, 19878744, 22420853
- ATP8A2 (ATPase phospholipid transporting 8A2): PMID 20453094, 23618392, 23913212, 24389024, 21665970, 23968729
- CD4 (CD4 molecule): PMID 21757609, 23369266, 23683942, 19996938, 24891923, 21436623
- CDH2 (cadherin 2): PMID 21846773, 21559267, 21651673, 23933177, 23447335, 22704346
- CDKN2A (cyclin dependent kinase inhibitor 2A): PMID 20199129, 21347436, 21347436, 21347436, 19782398, 22200976
- CNPY2 (canopy FGF signaling regulator 2): PMID 23884770, 23311622, 20849584, 21115168, 21665325
- COG3 (component of oligomeric golgi complex 3): PMID 21765995, 24295054, 23382536, 21942085, 22643842
- CTCF (CCCTC-binding factor): PMID 24299735, 23326238, 21812971, 23054415, 20362968
- CXCR1 (C-X-C motif chemokine receptor 1): PMID 22998289, 23779067, 22449280, 25103463, 22753012, 23980549
- CXXC1 (CXXC finger protein 1): PMID 19951360, 19951360, 19951360, 23697932, 20428825
- CYLD (CYLD lysine 63 deubiquitinase): PMID 24640259, 24131036, 22263565, 22700804, 22700804
- CYP2C8 (cytochrome P450 family 2 subfamily C member 8): PMID 22122081, 22122081, 21235684, 22876118, 22876118, 21545219
- DAND5 (DAN domain BMP antagonist family member 5): PMID 21268339, 22325717, 21695309, 24004978, 20570896, 20570896
- DDR2 (discoidin domain receptor tyrosine kinase 2): PMID 21765995, 21519125, 22927407, 20718950, 24027315, 21673963
- DNMT1 (DNA methyltransferase 1): PMID 20395551, 20139415, 21315180, 20006515, 22323818, 21389349
- DNMT3A (DNA methyltransferase 3 alpha): PMID 22943564, 20367604, 21606950, 23117132, 23888951, 22761581
- DNMT3L (DNA methyltransferase 3 like): PMID 23151479, 22761581, 21077830, 23637617, 21060858, 22913541
- EGFR (epidermal growth factor receptor): PMID 22362419, 21610077, 22649773, 21942085, 22643842
- EP300 (EP300 lysine acetyltransferase): PMID 23325432, 22682255, 21577103, 21722948, 20631054
- GZMM (granzyme M): PMID 22587613, 21573076, 21257907, 24657166, 23614786, 21542302
- HDAC2 (histone deacetylase 2): PMID 22328974, 24441681, 22274925, 22199269, 22199269, 21033247
- HPD (4-hydroxyphenylpyruvate dioxygenase): PMID 22849771, 24349193, 22473985, 24568937, 22467095, 22570737
- HRAS (HRas proto-oncogene, GTPase): PMID 24807155, 23972113, 21235684, 23382536, 23877442, 23877442
- IDH2 (isocitrate dehydrogenase (NADP(+)) 2): PMID 25012071, 23507484, 22980977, 22980977, 22917530, 22917530
- IGF2 (insulin like growth factor 2): PMID 24729273, 21166119, 21812971, 21812971, 20362968, 25021392
- IL6 (interleukin 6): PMID 23470916, 23470916, 22410655, 22410655, 24496569, 23204851
- INS (insulin): PMID 20194508, 21922250, 23314294, 24170695, 24959950, 24449870
- ISYNA1 (inositol-3-phosphate synthase 1): PMID 24008769, 22987726, 22987726, 22987726, 22294836
- KRT6B (keratin 6B): PMID 22972692, 21061679, 24728435, 21235684, 20809552, 20885350
- LBX1 (ladybird homeobox 1): PMID 24622795, 22322598, 21240459, 20428825, 23376215
- LIG4 (DNA ligase 4): PMID 22077282, 21971549, 21722948, 21717429, 21717429
- MBD2 (methyl-CpG binding domain protein 2): PMID 21531701, 21811096, 24068953, 24008769, 20700456, 21693597
- MSH2 (mutS homolog 2): PMID 24920531, 20959287, 23857323, 22083360, 25043185
- MYC (MYC proto-oncogene, bHLH transcription factor): PMID 20657837, 20657837, 21762814, 23261425, 22016335, 21453050
- NANOGP8 (Nanog homeobox retrogene P8): PMID 21844352, 23325432, 22016335, 22682255, 22396012
- NLRP2 (NLR family pyrin domain containing 2): PMID 20204864, 22246405, 21097475, 24371187, 20937895, 22855789
- NR3C1 (nuclear receptor subfamily 3 group C member 1): PMID 25023132, 23075705, 23618392, 24795534, 24098286, 24098286
- NT5C2 (5'-nucleotidase, cytosolic II): PMID 22099472, 24158390, 25049385, 20816939, 23376345, 22391329
- OPTN (optineurin): PMID 22108905, 22108905, 22108905, 22879937, 21762123, 23254300
- PDXP (pyridoxal phosphatase): PMID 20945322, 21491170, 20428825, 21109983, 24770111
- PITX2 (paired like homeodomain 2): PMID 22502605, 24039126, 22037496, 24441681, 20601406, 24832225
- PMP2 (peripheral myelin protein 2): PMID 23343365, 24319980, 21338176, 21674961, 24413472, 21710636
- RNASEH2A (ribonuclease H2 subunit A): PMID 22031942, 19906914, 23877442, 23542452, 23896626, 23590861
- ROS1 (ROS proto-oncogene 1, receptor tyrosine kinase): PMID 23565118, 24678721, 24175960, 24068953, 22676624, 23316050
- SET (SET nuclear proto-oncogene): PMID 22848107, 24895434, 19878744, 24604015, 22199269
- SLC22A3 (solute carrier family 22 member 3): PMID 23212346, 21844352, 23595290, 22016335, 22682255, 22902501
- SLC25A1 (solute carrier family 25 member 1): PMID 23932977, 20067253, 24389024, 22915350, 24827372, 22851751
- SLC25A16 (solute carrier family 25 member 16): PMID 24132198, 22102042, 21484054, 20362968, 23348613
- SLC25A20 (solute carrier family 25 member 20): PMID 24718660, 23356538, 23138419, 22915350, 24952347
- SMARCA5 (SNF2 related chromatin remodeling ATPase 5): PMID 22381140, 19906647, 22538524, 19878744, 19878744
- SMUG1 (single-strand-selective monofunctional uracil-DNA glycosylase 1): PMID 21454529, 24920531, 24951587, 22608206, 22483865, 24746924
- SNRPN (small nuclear ribonucleoprotein polypeptide N): PMID 21737370, 20413618, 21750708, 21889609, 20362968, 22088914
- SOD1 (superoxide dismutase 1): PMID 20572644, 24837360, 24895434, 24278423, 24129392, 19921713
- SOX9 (SRY-box transcription factor 9): PMID 21245167, 24469333, 24634440, 23717211, 24813944, 24134914
- TAF8 (TATA-box binding protein associated factor 8): PMID 21805552, 22644645, 24923910, 24167260, 23692220, 22861666
- TAS2R62P (taste 2 receptor member 62, pseudogene): PMID 22608084, 20213228, 20213228, 24194407, 22217331
- TDG (thymine DNA glycosylase): PMID 21337199, 22327402, 21817016, 24692658, 24882006, 21454529
- TET1 (tet methylcytosine dioxygenase 1): PMID 23339471, 21139069, 22419071, 24050399, 24050399, 21514197
- TET3 (tet methylcytosine dioxygenase 3): PMID 24412366, 23690950, 23697932, 23028748, 24894482, 24469454
- TLR9 (toll like receptor 9): PMID 21666062, 21666062, 21448350, 21448350, 21448350, 20118221
- TNF (tumor necrosis factor): PMID 22466889, 22466889, 24019621, 23683942, 21762123, 23204851
- TP53 (tumor protein p53): PMID 21719966, 23244159, 20945503, 20945503, 22200976, 20005328
- TRDMT1 (tRNA aspartic acid methyltransferase 1): PMID 24019003, 23641003, 24558263, 23717211, 24091536, 25061741
- TSC1 (TSC complex subunit 1): PMID 21047719, 21531701, 24524199, 20945503, 24154739, 20945317
- UHRF1 (ubiquitin like with PHD and ring finger domains 1): PMID 20395551, 21389349, 23041422, 23463006, 24469333, 24134914
- UNG (uracil DNA glycosylase): PMID 21135150, 19942658, 21371942, 21454529, 21454529, 20434457
- VIPR1 (vasoactive intestinal peptide receptor 1): PMID 20700456, 23994068, 22362737, 22608206, 24746924, 22740654
- YWHAG (tyrosine 3-monooxygenase/tryptophan 5-monooxygenase activation protein gamma): PMID 24360270, 23705593, 23730200, 24412366, 21406099, 24373966

Compound: cytosine
